Organism: Schizosaccharomyces pombe
Source: PomBase single-locus phenotype annotations

Genes whose perturbation gives this phenotype (1):
- cdc14 (SIN component Cdc14): cdc14-118 (amino_acid_mutation, Not assayed or wild type, microscopy) PMID:15265986

Phenotype: abolished cytokinesis checkpoint
A cell cycle checkpoint phenotype in which cell cycle regulation mediated by the mitotic cytokinesis checkpoint does not occur under conditions that normally trigger the checkpoint signaling and response. Normally, the cytokinesis checkpoint normally delays the G2/M transition of a mitotic cell cycle if cytokinesis was not completed correctly in the previous cell cycle.
Identifier: FYPO:0005713
Synonyms: abolished cytokinesis checkpoint during mitotic cell cycle; abolished cytokinesis checkpoint during vegetative growth; abolished mitotic cytokinesis checkpoint
Parent terms: is a abnormal cytokinesis checkpoint
